Organism: Saccharomyces cerevisiae S288C
Source: Alliance of Genome Resources disease annotations
Evidence codes: IEA electronic annotation

Associated genes (5):
- FAL1 (ATP-dependent RNA helicase FAL1): implicated via orthology, IEA based on EIF4A3 (Hsa)
- STV1 (H(+)-transporting V0 sector ATPase subunit a): implicated via orthology, IEA based on Tcirg1 (Mmu)
- VPH1 (H(+)-transporting V0 sector ATPase subunit a): implicated via orthology, IEA based on Tcirg1 (Mmu)
- YHP1 (Yhp1p): implicated via orthology, IEA based on PITX1 (Hsa)
- YOX1 (Yox1p): implicated via orthology, IEA based on PITX1 (Hsa)

Disease: clubfoot
A bone development disease where one or both are inclined inwards, axially rotated outwards, and pointing downwards with concomitant soft tissue abnormalities.
Identifier: DOID:11836
Synonyms: CCF; clubfeet; Congenital Clubfeet; Congenital Clubfoot; congenital clubfoot with or without deficiency of long bones and/or mirror-image polydactyly; congenital equinovarus
Parent terms: is a bone development disease; is a Talipes
